Organism: Homo sapiens
Source: miEAA, miRPathDB GO Biological process mature

microRNAs (1):
hsa-miR-9-5p

microRNA set: positive regulation of axon extension involved in regeneration
